# peroxidase activity

Organism: Canis lupus familiaris
Source: Gene Ontology annotations
Aspect: molecular function
Evidence codes: IBA biological aspect of ancestor; IEA electronic annotation; ISS sequence or structural similarity

Catalysis of the reaction: a reduced substrate + ROOH = an oxidized substrate + ROH + H2O.

Genes annotated directly (2):
- PRDX6 (peroxiredoxin 6): enables, IBA; IEA
- MB (myoglobin): enables, IEA; ISS

Genes annotated directly: enables, IEA (21):
- GPX2 (glutathione peroxidase 2)
- LOC609402 (hemoglobin subunit beta-like)
- SESN2 (sestrin 2)
- LPO (lactoperoxidase)
- PTGS2 (prostaglandin-endoperoxide synthase 2)
- TPO (thyroid peroxidase)
- GPX1 (glutathione peroxidase 1)
- GPX6 (glutathione peroxidase 6)
- A0A8I3NHE7
- GPX5 (glutathione peroxidase 5)
- LOC485255 (hemoglobin subunit epsilon-2)
- GPX4 (glutathione peroxidase 4)
- HBQ1 (hemoglobin subunit theta 1)
- DUOX2 (dual oxidase 2)
- HBA
- LOC100855634 (hemoglobin subunit zeta-like)
- PTGS1 (prostaglandin-endoperoxide synthase 1)
- HBM (hemoglobin subunit mu)
- GPX3 (glutathione peroxidase 3)
- PRDX2 (peroxiredoxin 2)
- HBB

Genes annotated directly: enables, IEA; IBA (6):
- EPX (eosinophil peroxidase)
- GPX7 (glutathione peroxidase 7)
- GPX8 (glutathione peroxidase 8 (putative))
- MPO (myeloperoxidase)
- PXDN (peroxidasin)
- PXDNL (peroxidasin like)

Shown not to apply (1):
- DUOX1 (dual oxidase 1): enables, ISS

Further genes annotated to more specific terms (22):
- MGST2 (microsomal glutathione S-transferase 2)
- ALOX5AP (arachidonate 5-lipoxygenase activating protein)
- PTGES (prostaglandin E synthase)
- A0A8I3NP28
- CAT (catalase)
- A0A8I3PNA7
- A0A8I3NJR8
- PRDX1 (peroxiredoxin 1)
- PRDX5 (peroxiredoxin 5)
- LTC4S (leukotriene C4 synthase)
- PRDX3 (peroxiredoxin 3)
- MGST3 (microsomal glutathione S-transferase 3)
- CP (ceruloplasmin)
- A0A8I3MQV8
- MGST1 (microsomal glutathione S-transferase 1)
- GSTK1 (glutathione S-transferase kappa 1)
- A0A8I3N0Y4
- A0A8I3PI24
- A0A8I3S5X5
- A0A8I3NXE5
- TXNRD1 (thioredoxin reductase 1)
- PRDX4 (peroxiredoxin 4)

Identifier: GO:0004601
Synonyms: peroxidase reaction
Parent terms: is a antioxidant activity; is a oxidoreductase activity, acting on peroxide as acceptor
Child terms with annotated genes: catalase activity (2); glutathione peroxidase activity (18); thiocyanate peroxidase activity (4); phospholipid-hydroperoxide glutathione peroxidase activity (4); NADPH peroxidase activity (1); peroxiredoxin activity (13); lactoperoxidase activity (5); haloperoxidase activity (1)
